Organism: Homo sapiens
Source: Enrichr library DisGeNET
Set type: genes associated with a disease
Resource: https://www.disgenet.org

Genes (20):
FOXO3, HLA-DOA, CCL2, IL17A, IL2, LAG3, CD27, ESAT, TNF, CCN6, IFNG, IL15, AGO2, CYP2E1, HPD, MIR3680-1, IL23A, CXCL10, PPIA, VSX1

Gene list: Latent Tuberculosis
